Relations of Homo sapiens RECK in MSigDB transcription factor motif sets, through Pathway Commons

RECK has its expression controlled by E2F1; LEF1; SP1; YY1.